# age related macular degeneration

Organism: Rattus norvegicus
Source: Alliance of Genome Resources disease annotations
Evidence codes: IEA electronic annotation

A degeneration of macula and posterior pole that is characterized by a loss of vision in the center of the visual field (the macula) resulting from damage to the retina and resulting in blurring of the sharp central vision.

Associated genes (6):
- Ccl2 (C-C motif chemokine ligand 2): implicated via orthology, IEA based on Ccl2 (Mmu)
- Ccr2 (C-C motif chemokine receptor 2): implicated via orthology, IEA based on Ccr2 (Mmu)
- Cd46 (CD46 molecule): implicated via orthology, IEA based on Cd46 (Mmu)
- Fbln5 (fibulin 5): implicated via orthology, IEA based on FBLN5 (Hsa)
- Htra1 (HtrA serine peptidase 1): implicated via orthology, IEA based on HTRA1 (Hsa)
- Ppargc1a (PPARG coactivator 1 alpha): implicated via orthology, IEA based on Ppargc1a (Mmu)

Further genes annotated to more specific terms (20):
Abca4, Apob, Apoe, C2, C3, C9, Cfb, Cfh, Cfhr1, Cfhr2l1, Cfi, Cryba1, Cst3, Cx3cr1, Elovl4, Ercc6, Hmcn1, Prom1, Rdh8, Vldlr

Identifier: DOID:10871
Synonyms: age related maculopathies; age related maculopathy; senile macular degeneration; senile macular retinal degeneration
Parent terms: is a autosomal dominant disease; is a degeneration of macula and posterior pole
Child terms with annotated genes: Stargardt disease (4); age related macular degeneration 1 (7); age related macular degeneration 2 (1); age related macular degeneration 4 (1); age related macular degeneration 7 (3); age related macular degeneration 9 (1); age related macular degeneration 11 (1); age related macular degeneration 12 (1); age related macular degeneration 13 (1); age related macular degeneration 14 (2); age related macular degeneration 15 (1); age related macular degeneration 5 (1)
